# X-linked adrenal hypoplasia congenita

Organism: Homo sapiens
Source: DISEASES (Jensen lab), knowledge channel; confidence from 1 to 5

An adrenal cortical hypofunction that is characterized by a reduction in adrenal gland function resulting from incomplete development of the adrenal cortex and has material basis in the nuclear receptor NR0B1 (DAX1) gene.

Genes annotated directly (1):
- NR0B1 (nuclear receptor subfamily 0 group B member 1): confidence 5, MedlinePlus

Identifier: DOID:0080156
Synonyms: adrenal hypoplasia congenita; AHC; AHCH; AHC WITH HHG; AHC with isolated gonadotropin deficiency; AHX
Parent terms: is a X-linked recessive disease; is a adrenal cortical hypofunction; is a Adrenal Insufficiency
